GO0045359 positive regulation of interferon beta biosynthetic process
Homo sapiens, miEAA, miRWalk GO mature

microRNAs (10):
- hsa-let-7i
- hsa-let-7i-5p
- hsa-miR-1-3p
- hsa-miR-124-3p
- hsa-miR-146a-5p
- hsa-miR-193b-3p
- hsa-miR-200c-3p
- hsa-miR-21-5p
- hsa-miR-221-3p
- hsa-miR-335-5p
